Organism: Homo sapiens
Source: DisGeNET, all sources
Class: Disease or Syndrome

Score 0.3 or more (1):
INSR

Score below 0.1, mostly text-mined (5):
- CALR (calreticulin)
- HSP90AA1 (heat shock protein 90 alpha family class A member 1)
- IGF1 (insulin like growth factor 1)
- IGFBP3 (insulin like growth factor binding protein 3)
- LMNA (lamin A/C)

Disease: Insulin resistance - type A
UMLS: C0342336
